# positive regulation of phosphate transmembrane transport

Organism: Mus musculus
Source: Gene Ontology annotations
Aspect: biological process
Evidence codes: ISO sequence orthology

Any process that activates or increases the frequency, rate or extent of phosphate transmembrane transport.

Genes annotated directly (1):
- Slc34a1 (solute carrier family 34 (sodium phosphate), member 1): involved in, ISO

Identifier: GO:2000187
Synonyms: positive regulation of phosphate membrane transport
Parent terms: is a positive regulation of transmembrane transport; is a regulation of phosphate transmembrane transport
Regulates: positively regulates phosphate ion transmembrane transport
